# Squamous cell carcinoma of the tongue

Organism: Homo sapiens
Source: Human Phenotype Ontology gene annotations

A carcinoma derived from a squamous epithelial cell of the tongue.

Genes with this phenotype in their diseases (2):
- MDM4 (MDM4 regulator of p53): bone marrow failure syndrome 6 (OMIM:618849, 1/4)
- WRAP53 (WD repeat containing antisense to TP53): dyskeratosis congenita, autosomal recessive 3 (OMIM:613988, 1/2)

Identifier: HP:0030413
Parent terms: is a Head and neck squamous cell carcinoma; is a Neoplasm of the tongue
